ethanolaminephosphotransferase activity
Xenopus tropicalis, Gene Ontology annotations

Catalysis of the reaction: CDP-ethanolamine + 1,2-diacylglycerol = CMP + a phosphatidylethanolamine.

Identifier: GO:0004307
Parent terms: is a CDP-alcohol phosphatidyltransferase activity
Aspect: molecular function
Evidence codes: IBA biological aspect of ancestor; IEA electronic annotation

Genes annotated directly (5):
- cept1 (choline/ethanolamine phosphotransferase 1): enables, IEA
- LOC100145789: enables, IBA
- pigf (phosphatidylinositol glycan anchor biosynthesis class F): enables, IEA
- selenoi (selenoprotein I): enables, IEA; IBA
- selenoi2 (selenoprotein I2): enables, IEA
